# E2F1 (E2F transcription factor 1)

Organism: Homo sapiens
Source: ChEA3 tissue library, osteoblast
Content: genes co-expressed with the factor in samples of this tissue

Co-expressed genes (300):
CDC45, POLA2, CHAF1B, RECQL4, POLD1, CDCA5, RAD54L, CDC25A, WDR76, MCM7, MCM3, PKMYT1, CDK2, ORC1, ZWINT, GINS1, TEDC2, LIG1, ASF1B, RAD51, GINS4, FANCD2, HAUS8, MELK, THOP1,
RRM1, MYBL2, TIMELESS, MCM4, DNAJC9, MCM10, RRM2, E2F2, TCF19, CDCA4, BLM, NCAPH2, RFC3, FANCA, CENPO, MASTL, TRIP13, RMI2, CDC6, MCM5, KIF22, TRAIP, NCAPH, MTFR2, KIFC1,
AUNIP, AURKB, PA2G4, EME1, HAUS5, RAD18, DTL, ATAD2, EXO1, TUBG1, MSH2, HELLS, FANCG, CDCA7, TCOF1, SLBP, TUBB4B, TYMS, H2AX, FANCI, TDP1, CDC7, PGAM5, GINS3, MCM2,
STIL, BUD13, POLD3, DSN1, SLC25A10, NUP85, RFWD3, DCAF15, CDT1, CLN6, POLE3, PRIM1, WDR62, SSRP1, ALYREF, POLR2D, WDHD1, LRRC45, SNRPA, CEP72, PCNA, DHFR, SAE1, ADISSP, KIF24,
HASPIN, TACC3, DDX39A, TOE1, EXOSC2, FEN1, RFC2, DDIAS, TFDP1, FN3KRP, DNA2, TELO2, IFRD2, CCDC137, CHEK1, POLE2, PRPF31, RABL6, PTMA, NLE1, GINS2, KIF2C, ACD, SUV39H1, POLA1,
GTF3C5, TOMM40, CSTF2, AC004381.6, NCAPD3, POLD2, NUP107, MRTO4, RACGAP1, UBE2C, PARP2, ERCC6L, CCNE2, BIRC5, PKN3, CDCA8, RHBDL3, PAICS, MYO19, HROB, FOXM1, KIF4A, RFC5, PRPF19, JPT1,
EIF4A3, GEMIN4, LIN9, H2AZ1, CKAP2L, PRMT5, PFAS, HMGN2, NRGN, PDXP, CDC20, MTHFD1, CSE1L, FBXO5, SUMO3, HNRNPL, RAD51AP1, DYNC2I2, NOP56, TK1, HNRNPAB, PAK1, KIF15, SF3A3, HJURP,
APOBEC3B, CIP2A, RBMX, RRP1, SKA3, C19orf48P, TEDC1, CCNA2, FIRRM, KLHL23, SLC19A1, PPM1G, TUBA1B, XRCC6, NOC4L, WRAP53, BRCA1, SLC37A4, NUP93, SNRNP40, SHCBP1, POC1A, RANGAP1, TTK, MGME1,
C1QTNF2, CCHCR1, RUVBL2, VGF, DEPDC1B, MTBP, NR2C2AP, RANBP1, NSUN5, BUB1, RBL1, NAP1L4, ARL6IP6, MCM8, RCC1, STARD8, EXOSC9, FBXO43, RALY, PUF60, PTGES2, TONSL, APEX2, RNPS1, MSH6,
MCMBP, ZNF530, PRMT1, TUBA1C, CCDC77, TIMM50, STMN1, RBM42, DNMT1, RPA2, XKR5, DBF4B, MAD2L1, ABI3, EHD4, RAD54B, INCENP, FOXRED1, DPF1, XRCC1, CDC25C, ZYG11A, PPP1CA, NUP155, NASP,
RNASEH2A, CEP128, BRME1, CCT7, PPIA, CENPK, NCAPG, CCNB2, GTSE1, SRSF7, TRAP1, NRM, SPAG5, SACK1D, CCT5, ZWILCH, HAUS2, HSPBP1, NEIL3, GRK6, SNRPB, RAN, BUB1B, UTP4, CDCA7L,
RPA1, PRC1, FAM111B, RBM38, MAD2L2, C19orf47, PPAT, CCDC86, ECT2, TPX2, TREX1, CTNNBL1, PDCD2L, IDH3B, SMARCB1, ADRM1, NDC1, CHTF18, NUSAP1, NUDC, ILF2, PPP5C, POLR2E, CCDC138, PLK1
